Transcription factor: ZNF235 (zinc finger protein 235)
Species: Homo sapiens
Database: ChEA3 tissue library, heart
Content: genes co-expressed with the factor in samples of this tissue

Co-expressed genes (299):
ZNF221, NEMP2, ZNF570, HELQ, PAPOLG, PPP4R1L, ZNF2, ZFP14, MYNN, ZNF250, ZNF879, RPGRIP1, CTD-2192J16.17, TDRD3, CEP83, ZFP1, HPGDS, TCEANC, RP11-176H8.1, ZNF45, ZNF233, OXNAD1, ANKRD44, LTN1, RNASEH2B,
CEP44, TUBGCP5, ZNF333, CHM, STRN3, ARHGAP15, THUMPD2, ZFAND4, DOP1A, DENND6A, B3GALNT2, RELCH, DNAAF11, DNAJC24, MAP4K3, UBR2, ZNF782, TBC1D5, ZNF791, HEATR5B, EFHB, ZNF461, GTPBP10, ZNF234, LRRC34,
TRAPPC8, DCLRE1C, FDXACB1, ZNF540, SCAPER, TBC1D31, AFMID, INTS8, ANKAR, USP45, MPL, ZNF846, DLG2, GPR34, CTD-2583A14.10, ZNF638, ZNF285, FAM76B, ADGRB3, RBBP5, MIOS, ZNF426, HFM1, COG2, TRAF6,
DAAM1, CEP43, RICTOR, ZNF326, ZNF429, ZNF135, SLC10A7, ZNF418, TTC39C, RP11-705C15.2, PACRGL, RTTN, PAN3, TOR1AIP1, ALS2, PLAG1, ZNF844, ZNF224, RP11-119H12.3, HLTF, RP5-874C20.8, RUFY2, SLC16A14, COP1, SOS1,
NUDT6, PPWD1, RFTN2, TTC12, ATAD2B, DENND4C, CNTRL, ZNF420, PRIMPOL, ZNF586, U2AF1L4, MLH1, RAD51C, NUDT13, KLF12, ZBED8, MORC3, ZNF573, RP11-767L7.1, CYP7B1, ZFP82, RCBTB2, ZNF599, CD3G, TRAPPC13,
GLMN, TUT4, ZNF700, ZNF487, ING4, LEMD3, PIBF1, NEK10, METTL14, IKZF2, AC074367.1, DMC1, FRRS1, FAM114A2, TAF2, THYN1, ZNF197, ZBTB10, ZNF510, DNAJC17, ELP3, CCT6B, THSD7B, MYO9A, TTC21B,
PDS5B, RP11-102M11.1, BTBD8, ZSCAN23, DCAF1, LY86, TBC1D32, CEP290, PTBP2, ZFX, UBR1, PUS10, UBR5, CEP70, HERC1, TSLIG2, CRPPA, MTHFD2P1, MIER3, PTCD3, HSD17B7, MRPS22, GON4L, SPATA1, DPH6,
TYW1, CEP192, CEP112, RP11-677N16.1, TTC21A, CTC-325H20.7, CATSPERT, CNR2, STAG1, ZIM2, GPRASP3, NSMCE2, CMSS1, MTMR12, GRAMD4P3, MRPL42, ZNF354C, GDPD1, SYDE2, MKLN1, NEK5, ZNF559, RP11-665C16.1, ZNF34, ZNF81,
FSD1L, SOS2, MYRFL, SPEF2, USP28, TMEM131L, ZNF680, CEP350, INTS9, ZNF14, SPICE1, MS4A10, MERTK, IGSF6, ZNF431, CHUK, PTPN7, RAPGEF2, ZMYM6, EMSY, LPAR6, YPEL1, RP11-460G11.2, WHAMM, KRABD4,
FAM135A, EFCAB13, ANGEL2, VPS50, ZNF407, DEPDC5, TENT4A, GABPB1, ILF2P1, RAPGEF6, RNPC3, AP004289.1, GAS2, ZFAND1, SFMBT2, FCRL1, DPY19L1P2, CCDC142, FAM13C, CTD-2027I19.2, ZNF248, PAK3, PLXNC1, NAA16, SLC15A1,
MTCO3P11, PRDX3P4, ZNF568, ZNF662, MED17, BCLAF1, JAK2, PTPRM, ZNF780B, MAP3K4, ZNF562, KATNAL2, PPP1R3E, AGO4, UPF2, HACE1, IHO1, ZNF184, ZNF776, IL1RAPL1, CHD6, TRPM7, ITM2A, CDKL1, ZNF343,
RNGTT, SCAF11, RNFT1, MIER1, N4BP2L2, PRRG2, RP11-444E17.6, CDC27, ZNF143, TRAPPC2, NHEJ1, FOXP2, CHURC1, ABCG5, RPH3A, KDM4C, ZNF283, ATRX, ZNF33B, RNF25, C11orf65, RP5-1049N15.2, SLC25A32, PRMT9
